Organism: Homo sapiens
Source: Enrichr library lncHUB lncRNA Co-Expression
Set type: genes whose expression correlates most with the named gene across public RNA-seq samples
Resource: https://amp.pharm.mssm.edu/lnchub/

Genes (100):
MTHFS, MASP2, GLTPD2, CREB3L3, FGL1, GPT, PC, RGPD2, SDSL, SLC27A5, HGD, C9, PRAMEF33, SAA2-SAA4, HPR, SLC13A5, HAMP, PGLYRP4, HAO1, APOA5, PLGLB2, ASPG, TDO2, PON1, ST20-MTHFS,
DEPDC7, C8A, MST1, APOF, TFR2, GCKR, ITIH1, SLC38A4, HPX, MYH4, VNN3P, HP, HSD17B6, HAL, GLS2, LEAP2, C4BPB, LRG1, F9, ARG1, PROZ, APOC3, RDH16, NR1I3, C6,
CEACAM19, RHOD, GJB2, GSDMC, ACOT12, LPA, SERPINA10, PRAMEF2, ITIH4, CFHR4, MIP, CDA, MAT1A, SAA2, C17orf100, CA5A, TM4SF5, C8B, SAA1, SLC25A2, SDS, CYP2C18, C8G, RGPD1, CPB2,
CFHR2, LBP, DENND2C, ORM2, FGA, APCS, AGXT, TTC39C, CIDEB, CCL16, DHRS1, FGB, SAA4, CFHR1, PLGLB1, SERPINA2, SPRYD4, FGG, RIDA, DHODH, AMDHD1, C5, F11, CFHR3, SACK1A

Gene set: FAM83A-AS1
